snRNA export from nucleus
Canis lupus familiaris, Gene Ontology annotations

The directed movement of snRNA from the nucleus to the cytoplasm.

Identifier: GO:0006408
Synonyms: snRNA export from cell nucleus; snRNA export out of nucleus; snRNA transport from nucleus to cytoplasm; snRNA-nucleus export
Parent terms: is a RNA export from nucleus; is a snRNA transport
Aspect: biological process
Evidence codes: IBA biological aspect of ancestor; IEA electronic annotation

Genes annotated directly (4):
- NCBP3 (nuclear cap binding subunit 3): involved in, IEA
- LOC611908 (phosphorylated adapter RNA export protein-like): involved in, IEA; IBA
- NCBP1 (nuclear cap binding protein subunit 1): involved in, IEA
- PHAX (phosphorylated adaptor for RNA export): involved in, IEA
